Relations of Homo sapiens DCSTAMP in MSigDB transcription factor motif sets, through Pathway Commons

DCSTAMP has its expression controlled by FOXF2; JUN; MEF2A; NF1.